# Symphalangism

Organism: Homo sapiens
Source: Harmonizome dataset DisGeNET Gene-Disease Associations
Set type: disease
Association: gene-disease associations curated from genetic association studies
Measurement: genetic association by data aggregation from genome-wide association and other genetic association studies

Genes (8):
NOG GDF5 PAEP BMPR1B SDC2 MPV17 DMP1 HSPG2

Link: https://www.disgenet.org/browser/0/1/0/C1861385
